Nedd8 activating enzymes (NEDD8AE)
Drosophila melanogaster, FlyBase gene groups

Identifier: FBgg0001229
Parent terms: subgroup of E1 ubiquitin-like activating enzymes (E1)

Members (2):
- APP-BP1 (beta-Amyloid precursor protein binding protein 1)
- Uba3 (Ubiquitin-like activating enzyme 3)
